# androgen metabolic process

Organism: Homo sapiens
Source: Harmonizome dataset GO Biological Process Annotations 2025
Set type: biological process
Association: gene-biological process associations from curated gene annotations
Measurement: association by literature curation

The chemical reactions and pathways involving androgens, C19 steroid hormones that can stimulate the development of male sexual characteristics. (Gene Ontology, GO_0008209)

Genes (23):
- AKR1C4 (aldo-keto reductase family 1 member C4)
- AKR1D1 (aldo-keto reductase family 1 member D1)
- CHST10 (carbohydrate sulfotransferase 10)
- CXXC1 (CXXC finger protein 1)
- CYP17A1 (cytochrome P450 family 17 subfamily A member 1)
- CYP19A1 (cytochrome P450 family 19 subfamily A member 1)
- CYP3A4 (cytochrome P450 family 3 subfamily A member 4)
- DHRS9 (dehydrogenase/reductase 9)
- HSD17B10 (hydroxysteroid 17-beta dehydrogenase 10)
- HSD17B11 (hydroxysteroid 17-beta dehydrogenase 11)
- HSD17B2 (hydroxysteroid 17-beta dehydrogenase 2)
- HSD17B3 (hydroxysteroid 17-beta dehydrogenase 3)
- HSD17B4 (hydroxysteroid 17-beta dehydrogenase 4)
- HSD17B6 (hydroxysteroid 17-beta dehydrogenase 6)
- HSD17B7 (hydroxysteroid 17-beta dehydrogenase 7)
- HSD3B1 (hydroxy-delta-5-steroid dehydrogenase, 3 beta- and steroid delta-isomerase 1)
- HSD3B2 (hydroxy-delta-5-steroid dehydrogenase, 3 beta- and steroid delta-isomerase 2)
- MBD4 (methyl-CpG binding domain 4, DNA glycosylase)
- SHH (sonic hedgehog signaling molecule)
- SRD5A1 (steroid 5 alpha-reductase 1)
- SRD5A2 (steroid 5 alpha-reductase 2)
- SRD5A3 (steroid 5 alpha-reductase 3)
- UGT2B7 (UDP glucuronosyltransferase family 2 member B7)

Link: http://amigo.geneontology.org/amigo/term/GO:0008209
